Organism: Macaca mulatta
Source: Gene Ontology annotations
Aspect: biological process
Evidence codes: IBA biological aspect of ancestor

Genes annotated directly (1):
- FGA (fibrinogen alpha chain): involved in, IBA

GO term: blood coagulation, common pathway
A protein activation cascade that contributes to blood coagulation and consists of events leading from the formation of activated Factor Xa by either the intrinsic or extrinsic pathway, to the formation of active thrombin, the cleavage of fibrinogen by thrombin, and the formation of cleaved fibrin into a stable multimeric, cross-linked complex.
Identifier: GO:0072377
Parent terms: is a protein activation cascade; part of blood coagulation, fibrin clot formation
